Organism: Homo sapiens
Source: MSigDB 2026.2.Hs, GO biological process

Members (536):
ABHD2 ACE ACRBP ACRV1 ACTL7A ACTL9 ADAD2 ADAM18 ADAM28 ADAM29 ADAM7 ADAMTS16 ADCY10 ADGB ADGRG2 AGFG1 AGFG2 AKAP4 ALKBH5 AR ARMC12 ARMC2 ARMC3 ARRDC5 ASZ1
ATP2B4 AXDND1 AZIN2 BAG6 BBOF1 BBS2 BBS4 BCKDK BCL2L10 BCL2L2 BIRC3 BMAL1 BPY2 BPY2B BPY2C BRCA2 BRD2 BRDT BRME1 BSPH1 BTBD18 C14orf39 C1orf146 C3orf62 CABS1
CABYR CALR CATSPER1 CATSPER2 CATSPER3 CATSPER4 CATSPERB CATSPERD CATSPERE CATSPERG CATSPERH CATSPERQ CATSPERT CATSPERZ CBY3 CCDC136 CCDC146 CCDC159 CCDC178 CCDC181 CCDC28A CCDC34 CCDC38 CCDC42 CCDC62
CCDC63 CCER1 CCIN CCNA1 CCNB1 CCNI CCNY CCNYL1 CCR6 CDK16 CDY1 CDY1B CDY2A CDY2B CDYL CEP128 CEP131 CEP57 CETN2 CFAP157 CFAP20 CFAP206 CFAP43 CFAP44 CFAP47
CFAP53 CFAP54 CFAP58 CFAP61 CFAP65 CFAP69 CFAP91 CFAP97D1 CFTR CGA CHD5 CHN2 CIB1 CIBAR1 CLOCK CNBD2 CRTAP CSNK2A2 CT55 CTSH CUL4A CUL4B CYLC1 CYLC2 CYP26B1
DAZAP1 DCAF17 DDB1 DDX25 DDX4 DDX6 DEDD DEFB1 DEFB118 DHH DHX36 DLEC1 DMC1 DNAH1 DNAH12 DNAH3 DNAH7 DNALI1 DND1 DNHD1 DNMT3L DPY19L2 DPY19L2P2 DRC7 DRC9
DUSP13B DYNLL1 DZIP1 E2F1 EFCAB9 EIF4G3 EIF5A2 ELL3 ELSPBP1 EPC1 FAM170A FAM50A FAM9A FAM9B FAM9C FBXO47 FIGNL1 FKBP6 FNDC3A FNDC8 FOXA3 FOXJ1 FOXJ2 FOXJ3 FSHB
FSHR FSIP2 FXR1 GALNTL5 GARIN1A GARIN1B GGT1 GHSR GJA1 GK2 GLI1 GPX4 GPX5 H1-1 H1-6 H1-7 H1-9P H2BC1 H3-4 HERC4 HERPUD2 HOATZ HORMAD1 HOXA10 HROB
HSF2BP HSF5 HSPA2 IFT20 IFT25 IFT27 IFT81 IFTAP IGF2R IHO1 ING2 INHBB INSL3 IQCF1 IQCN IZUMO3 JAG2 JAM2 KAT5 KATNAL1 KCTD19 KDM2B KHDRBS1 KIFC1 KIT
KLC3 KNL1 KRT9 LARP7 LGR4 LRGUK LRRC46 LRRC8A LRRK2 M1AP MAEL MAK MAST2 MCM8 MEA1 MEI4 MEIG1 MEIKIN MEIOB MEIOC MEIOSIN METTL14 METTL3 MKKS MNS1
MORC1 MOV10 MOV10L1 MSH6 MYBL1 MYCBP MYCBPAP NANOS2 NANOS3 NDRG3 NECTIN2 NICOL1 NLRP14 NME5 NOTCH1 NPAP1 NPHP1 NPR2 NR0B1 NR5A2 NSUN7 NTRK1 OAZ3 OR7C1 OSBP2
PAEP PAFAH1B1 PAFAH1B2 PAFAH1B3 PCDH11Y PCSK4 PDCL2 PFN4 PGAM2 PIAS1 PIWIL1 PIWIL2 PIWIL3 PIWIL4 PLD6 PLN PMFBP1 PNLDC1 POU4F2 PRDM9 PRKACA PRKACG PRKAG1 PRM1 PRM2
PROK2 PRSS21 PSMA1 PSMA2 PSMA3 PSMA4 PSMA5 PSMA6 PSMA8 PSMB1 PSMB2 PSMB3 PSMB4 PSMB5 PSMB6 PSMB7 PSME4 PTCH1 PTTG1 PUM1 PYGO1 RACGAP1 RB1 RBM46 RBMY1B
RBX1 REC114 REC8 RFX2 RGS2 RHBDD1 RIMBP3 RIMBP3B RIMBP3C RNF8 ROPN1 ROPN1B ROPN1L ROS1 RPL10A RPL10L RPL11 RPL12 RPL13 RPL13A RPL14 RPL15 RPL17 RPL18 RPL18A
RPL19 RPL21 RPL23 RPL23A RPL24 RPL27 RPL27A RPL28 RPL29 RPL3 RPL30 RPL31 RPL32 RPL34 RPL35 RPL35A RPL36 RPL37 RPL37A RPL38 RPL39L RPL4 RPL41 RPL5 RPL6
RPL7 RPL7A RPL8 RPL9 RPLP0 RPLP1 RPLP2 RSBN1 RSPH1 RSPH6A RUVBL1 SASS6 SBF1 SEC23IP SELENOF SEMG1 SEMG2 SEPTIN12 SEPTIN14 SEPTIN4 SERPINA5 SHCBP1L SHISA6 SHOC1 SKIL
SLC19A2 SLC25A31 SLC26A3 SLC26A6 SLC2A8 SLC4A2 SLC71A1 SLC9A8 SMARCA2 SNRPA1 SOD1 SOHLH1 SOHLH2 SOX30 SOX8 SOX9 SPA17 SPACA1 SPACDR SPAG11B SPAG17 SPAG4 SPANXA1 SPANXA2 SPANXB1
SPATA16 SPATA2 SPATA25 SPATA32 SPATA46 SPATA6 SPATA6L SPATC1L SPDYA SPEF2 SPEM1 SPEM3 SPINK2 SPMAP2 SPMIP7 SPO11 SPOCD1 SPPL2C SRPK1 SSMEM1 SSTR1 SSX1 STK33 STRA8 SUFU
SUN5 SYCE3 SYCP1 SYCP3 TAF1L TBC1D21 TCFL5 TCP11 TCP11X1 TCP11X2 TDRD1 TDRD12 TDRD5 TDRD6 TDRD7 TDRD9 TDRKH TDRP TESK1 TESK2 TESMIN TEX11 TEX14 TEX15 TEX19
TLE6 TMEM119 TMEM203 TMEM232 TMPRSS12 TNP1 TNP2 TOPAZ1 TP63 TPGS1 TRIM27 TRIP13 TSGA10 TSKS TSSK1B TSSK2 TSSK3 TSSK4 TSSK6 TTC12 TTC21A TTLL1 TTLL3 TTLL5 TTLL8
TUBA8 TUBG1 TXNDC2 TXNDC8 TXNRD3 TYRO3 UBA52 UBE2B UBR2 USP26 USP9Y VCX VDAC3 VPS13B VPS54 WDR33 WFDC2 XRN2 YBX2 YIF1B YTHDC2 YTHDF2 YY1 ZC3H14 ZCWPW1
ZDHHC5 ZGLP1 ZMYND12 ZMYND15 ZNF296 ZNF35 ZNF541 ZNF628 ZPBP ZPBP2 ZSCAN21

Gene set: GOBP_MALE_GAMETE_GENERATION
male gamete generation
Exact source: GO:0048232
